Organism: Homo sapiens
Source: Probes & Drugs

Targets (4):
- PDE4A (phosphodiesterase 4A): biochemical pActivity 5.7
- PDE4B (phosphodiesterase 4B): biochemical pActivity 5.7
- PDE4C (phosphodiesterase 4C): biochemical pActivity 5.7
- PDE4D (phosphodiesterase 4D): biochemical pActivity 5.7

Compound: CK 2289
